microRNA set: NIPA2
Species: Homo sapiens
Database: miEAA, NPInter mature

microRNAs (14):
hsa-miR-205-5p hsa-miR-769-3p hsa-miR-539-5p hsa-miR-18a-3p hsa-miR-205-3p hsa-miR-4251 hsa-miR-4324 hsa-miR-609 hsa-miR-583 hsa-miR-3189-3p hsa-miR-545-3p hsa-miR-619-3p hsa-miR-136-3p hsa-miR-671-3p
